# MEG01 HAEMATOPOIETIC AND LYMPHOID TISSUE

Organism: Homo sapiens
Source: Enrichr library Cancer Cell Line Encyclopedia
Set type: genes highly expressed in a cancer cell line relative to other lines
Resource: https://portals.broadinstitute.org/ccle/home

Genes (247):
ACP3, ACSM1, ADD2, ADGRG7, ALAS2, ALDH8A1, ANK1, ANKFN1, ANKLE1, ANKRD34C, ANKRD55, APOC1, APOE, APOL4, ARMC6, ASF1A, ASIC4, BMX, C5AR2, CA1, CABP7, CACNA1I, CCDC169, CD300C, CD33,
CFAP161, CFAP45, CLC, CLCA1, CLIC2, CMTM5, COL23A1, CR1L, CRADD, CSF1, CTNNBL1, CYP7A1, DCAF12L1, DCAF4L2, DDX49, DHX34, DIAPH1, DMTN, ELK1, ELOF1, ENPP3, EPB42, EPOR, ERCC2, ERG,
ERMAP, ESR2, ESRRB, FAM117A, FAM124B, FAM171B, FAM30A, FAM89A, FCER1A, FCER1G, FCGR2B, FOXB1, FOXD2, FPR3, GATA1, GBGT1, GBP4, GBP5, GCDH, GEMIN7, GFI1B, GLRA3, GMPR, GP6, GRAP2,
GRK6, GSDMC, GTPBP6, GYPA, GYPB, GYPE, HBB, HBBP1, HBD, HBE1, HBG2, HBM, HBQ1, HBS1L, HDC, HEMGN, HPGD, HPSE2, HTN3, HTR1F, ICAM4, IFNK, IL12RB2, IL23R, IL33R,
IL40, ITGA2B, ITGAM, JUND, KCNH2, KDR, KEL, KIF25, KLF1, KXD1, LAMC3, LAT, LCP2, LDB1, LEPR, LINC01590, LIPE, LOC100130964, LOC100144602, LOC100288413, LOC100505658, LOC100505664, LOC100505702, LOC100505811, LOC100505875,
LOC100505976, LOC100506025, LOC100506071, LOC100506174, LOC100506403, LOC100506597, LOC100507516, LOC100507525, LOC219731, LOC339166, LOC401134, LOC503519, LOC643201, LOC728606, LYL1, LYVE1, MCF2, MGAT3, MIER2, MLC1, MRAP2, MRPL16, MS4A2, MS4A4A, MS4A6A,
MTPAP, MTSS1, MUC15, MYL4, MYO16, NFE2, NOP9, NT5DC4, NTN3, NTRK1, NXF3, OSBP2, OSM, P2RY1, PCYT1B, PCYT2, PECAM1, PKLR, PLAC8L1, PLCL1, POLR2A, POLR3D, POLR3E, PRG3, PRKCB,
PROK2, PRR9, PTGER3, PTPN7, RAB6B, RBM12B-AS1, REXO4, RFESD, RGS6, RHAG, RHCE, RHD, RIPOR3, RXFP1, RYR3, SAMSN1, SEPHS2, SERBP1, SERPINA12, SGCZ, SIN3B, SLC18A2, SLC25A21, SLC39A3, SLC66A1LP,
SOCS1, SPEM2, SPMIP2, SPTA1, SPTBN2, ST3GAL2, STAB1, STARD8, STON2, SUCNR1, SURF6, TAL1, TBPL1, TDO2, TESPA1, TFR2, TIE1, TIPE2, TLR8-AS1, TMEM121, TMEM242, TMEM91, TPSAB1, TPSG1, TPTE,
TRAPPC9, TRDC, TRDN, TRMT1, TTTY14, TUBB1, UBAC1, UBE3D, UROD, USP44, UTY, VWDE, WDR93, WRN, WT1-AS, ZBTB45, ZC3H15, ZDHHC15, ZNF175, ZNF480, ZNF584, ZNF835
